# LHX5 (LIM homeobox 5)

Organism: Homo sapiens
Source: ChEA3, Enrichr query co-occurrence library
Content: the 300 genes that most often appear with the factor in gene lists submitted for enrichment analysis

Co-occurring genes (295):
LHX1 SLC6A2 CACNA1A OTX2 SALL3 LHX2 PAX6 PAX3 FOXB1 GBX2 NR2F2 INSM1 LPAR1 BARHL2 UNCX EBF3 EN2 SOX1 IRX3 PCDH8 ONECUT2 PAX2 LMX1B ZIC1 PAX7
SALL1 ZIC2 SIX3 IRX1 BMP7 PITX2 EN1 SP8 CBLN1 LHFPL3 ZIC5 FEZF1 TFAP2A LMX1A CHD6 FEZF2 SOX21 EBF2 GATA3 EOMES OLIG2 GAD1 POU3F1 TINAGL1 IRX2
NEUROD1 ONECUT1 DLK1 WNT7B NEUROG2 BHLHE40 SOX11 GRIK3 BARHL1 SOX2 GAD2 TFAP2B PROX1 NTN1 NPPC DBX1 PAX5 OSER1 POU3F2 DMRTA2 NRN1 SIX2 FOXA1 LHX9 POU4F1
GSX1 SOX9 FOXD3 OTP EMX2 EBF1 OTX1 CDH4 PAX1 SHOX2 MSX2 SIM2 ISL1 ALX4 MSX1 NPTX2 CYP26A1 RFX4 PTPRN2 CELF4 CELSR1 SYT7 GATA4 RBFOX1 PRMT8
POU3F3 NR4A2 IRX5 COL2A1 CXCR4 CASZ1 FZD9 MEIS1 BCL11A NEUROG1 DPP6 IRX4 ASCL1 LHX8 CDK5R2 DLX1 FOXD1 CYP26B1 EVX1 SLC32A1 DLX5 NR2E1 BARX1 SFRP2 HOOK2
HHAT TLX1 FOXA2 SHH ROBO3 OLIG3 GRM4 PLPPR3 ECEL1 ZIC3 TRPM2 SEZ6 NGFR ZIC4 SYT6 TMEM132C RELN CRABP1 KCNMA1 PHOX2B PDGFRA TBX3 DLEC1 TAC1 LMO1
PITX1 NHLH2 PXDN PTP4A3 TBX15 CUX2 GATA2 MYT1L PRDM13 NR2F1 FST TLX3 PRKRA KIF26B HES3 ONECUT3 EFNA5 LHX4 PAX9 NXPH1 RGMA ANK1 BDNF S100G ADGRB1
DLX6 RHBDL3 FOXG1 CRMP1 CPLX2 ASIC2 TFAP2C MEIS2 PRDM16 TENM4 ZFHX3 SOX3 LBX1 EPHB1 SKOR1 TAFA5 TCF7L2 ZFHX4 SOX14 AURKB CACNA2D3 ATF3 CDX2 DLGAP2 NRXN3
LEF1 RORA UNC5B AJAP1 FZD10 FGFR2 ZBTB16 NEUROD2 FOXC2 EFNA2 TCERG1L FGFR1 CALB2 MEGF11 ADRA2A EYA2 DLX2 MAFB LOXL2 SIX1 ESRRG RUNX1T1 LGALSL CHST8 GLI2
CACNA1E MECOM ESRRB FOXC1 ADCYAP1 LHX3 EGR2 VAX1 CDKN1A NCOA3 NR5A1 ELAVL2 HMX1 DLL1 NRXN2 NELL2 MRTFA SFRP1 TBX2 IGF2BP1 NTRK2 NMNAT2 HOXD10 VGF SIM1
NRXN1 LHX6 BHLHE22 SRCIN1 NEFM NECTIN1 PRDM14 SEMA6A IGFBP2 OLFM1 MNX1 BCL11B GSC CACNA1B IGSF21 RARA PRDM8 DDIT4 NPTX1 SIX6 GRIN2A CADPS2 ADM CRHR1 KIF26A
PTF1A SLC12A5 NFIB NEUROG3 CDH6 VSTM2L SHANK2 ID2 OLIG1 GFRA1 SYT2 RSPO1 FGFR3 MN1 NTF3 TWIST1 TBXT SLC2A1 SATB2 SEZ6L
